Organism: Homo sapiens
Source: Harmonizome
Protein domains predicted for gene products based on sequence similarity to known domain signatures

Sof1-like protein: DCAF13
Alpha-helical ferredoxin: DPYD, SDHB
Apoptosis regulator, Bcl-2, BH4 motif, conserved site: BCL2, BCL2L1, BCL2L2
Nucleoplasmin core domain: NPM1, NPM2, NPM3
Rapsyn, myristoylation/linker region, N-terminal: RAPSN
Fructose-bisphosphate aldolase, class-I: ALDOA, ALDOB, ALDOC
Peptide methionine sulfoxide reductase: MSRA, MSRB1, MSRB2, MSRB3
Asparagine-linked glycosylation protein 1-like: ALG1, ALG1L1P, ALG1L2
Ribosomal protein L9: MRPL9
DNA mismatch repair protein MutS-homologue MSH6: MSH6
Metastasis-suppressor KiSS-1: KISS1
CUB and zona pellucida-like domain-containing protein 1: CUZD1
TMEM213 family: TMEM213
Glycosyltransferase 39 like: POMT1, POMT2, SDF2, SDF2L1
Citrate synthase active site: CS
CP2 transcription factor: GRHL1, GRHL2, GRHL3, TFCP2, TFCP2L1, UBP1
Cytochrome P450, E-class, group II: CYP3A4, CYP3A43, CYP3A5, CYP3A7-CYP3A51P
Arg/Abl-interacting protein 2: SORBS2
Protein-tyrosine phosphatase, non-receptor type-3, -4: PTPN3, PTPN4
CpG binding protein, C-terminal: CXXC1
Flavin amine oxidase: IL4I1, MAOA, MAOB
Serine/threonine-protein kinase, SIK1/2: LOC102724428, SIK2
Domain of unknown function DUF4485: CEP112
Ribosomal protein L11, C-terminal: MRPL11, RPL12
Alkyldihydroxyacetonephosphate synthase: AGPS
Transcription factor SOX-13: SOX13
Uncharacterised protein family UPF0061: SELENOO
SPX, N-terminal: XPR1
Voltage-dependent calcium channel, gamma-5 subunit: CACNG5
Leucine-rich repeat flightless-interacting protein: LRRFIP1, LRRFIP2

Collection: InterPro Predicted Protein Domain Annotations
